Organism: Homo sapiens
Source: Harmonizome dataset GeneRIF Biological Term Annotations
Set type: biological term
Association: gene-biological term associations from literature-supported statements describing functions of genes
Measurement: association by literature curation

Genes (12):
GHRL, TARDBP, ABCC2, IL6, SCTR, PAH, CCL17, F2, ANXA2, TNF, ABCB11, IL1B

Set: sandwich
